# beta-catenin-TCF complex

Organism: Mus musculus
Source: miEAA, miRPathDB GO Cellular component mature

microRNAs (1):
- mmu-miR-210-3p
